# ZNF217 (zinc finger protein 217)

Organism: Homo sapiens
Source: ChEA3 tissue library, liver
Content: genes co-expressed with the factor in samples of this tissue

Co-expressed genes (300):
ZKSCAN8, RALGAPB, PTBP3, SCAF8, ARFGEF2, ZNF609, SP1, NCOA3, PRP4K, MED13L, ARFGEF1, PDS5A, NCOA6, ADNP2, FOXJ3, FRS2, GSK3B, TCF20, DDX6, KDM3B, UBXN7, PRR14L, TASOR2, PAK2, ETV3,
CHD6, NUFIP2, EP300, KANSL1, IREB2, NSD3, RELCH, NUP153, TMEM131, CNOT1, NF1, DCAF16, RNF169, LATS1, SPEN, N4BP1, DYRK1A, BRWD3, ZNF664, SECISBP2L, ALMS1, CLTC, USP7, POU2F1, DICER1,
ARID2, MRTFB, CLOCK, MYSM1, ADNP, MEX3C, EPC2, PIKFYVE, AHCTF1, LCOR, AKAP11, BOD1L1, SP3, RCOR1, ZNF107, BACH1, MED13, MAP3K1, TRIP12, BICRAL, SYNCRIP, ANKIB1, PICALM, VPS13D, FEM1B,
SETD2, ZMYND8, NFYA, LTN1, HIPK1, ANKRD50, RBM27, CD2AP, WAC, CCDC6, SCAF11, ZNF146, EIF3A, ARID1A, ERBIN, DHX15, TLK2, BAZ2A, NIPBL, DOCK9, MYO6, PTAR1, AGFG1, RBM12, STRN,
SLK, ZFC3H1, RERE, TRIM33, SPTY2D1, MIB1, MED23, LNPEP, CAND1, ARHGAP32, YLPM1, SERTAD2, XPO4, CTNND1, TET3, SMARCA5, MGA, TNKS, MFAP3, RABGAP1, NUP50, B4GALT5, OTUD4, GTF2I, KDM5B,
NSD1, AGAP1, KDM3A, GAB1, PAPOLA, IPO7, CEP350, U2SURP, KAT6A, XPR1, SMC5, PCM1, FRYL, PJA2, RICTOR, USP37, VPS13C, BCLAF1, DMXL1, MED1, ARHGEF34P, PHC3, USP32, TASOR, TMED8,
SLF2, WDR26, QSER1, TOPBP1, ZMYM4, QKI, FXR1, ANKRD17, BPTF, KAT6B, ZNF621, DIP2B, PCF11, RANBP2, PANK3, SIN3A, WDFY3, SPG11, RPRD2, YTHDC1, BCL2, ASH1L, PBRM1, NAA25, YWHAG,
FNIP1, RAB3GAP2, TNKS2, DNAJC13, RAPGEF6, LIG3, RLIM, UTP20, NR2C2, MOSPD2, SPTLC2, ATXN1, KPNA4, CHD1, LPP, PHF3, XPO1, PHIP, NCKAP1, PAXIP1, RUNX1, RNF111, DOCK1, IGF1R, CASZ1,
WNK1, UBN2, APPBP2, DHX36, AQR, ADAM10, TBC1D9, ZNF24, SMARCC1, RYK, RPS6KB1, APAF1, NAA15, MTR, AFF1, PIP5K1A, PPP1R15B, GON4L, WAPL, MAPK6, LEMD3, ZNF623, AP1G1, ZNF236, ZNF737,
PCNX4, ASXL2, SMCHD1, CHD8, RBM26, RBBP6, RFX7, BRD2, PKN2, GSTCD, CUL3, ARL5B, ZNF92, PPP1R3D, TOP2B, PUM2, TRRAP, SMCR8, NOTCH2, ZFYVE26, KIF5B, IRX5, ZNF507, GATA3, ACTR2,
ECPAS, SRPK1, DDX21, MLLT10, UHMK1, PTPN11, TPR, INPP4B, GTF2A1, ZNF551, ZNF431, RLF, GSE1, APC, FUBP1, TCF12, INTS2, PIK3C2A, PROB1, TXLNG, DDX17, RAD23B, FBXO11, SEC24A, PLAGL2,
RNMT, REST, ZFP91, ATP13A3, ICE2, LRBA, ZBTB44, KB-1562D12.2, HNRNPA1P14, COPA, NRAS, MATR3, ATM, ZBTB41, CLASP2, MSH6, DLG1, PIK3CA, TRPS1, MAML2, CHD7, ZNF318, ZDHHC17, CTDSPL2, ZNF510
